Disease: transient neonatal diabetes mellitus
Species: Danio rerio
Database: Alliance of Genome Resources disease annotations
Description: A neonatal diabetes that is characterized by hyperglycemia during the neonatal period that remits during infancy but recurs in later life in most patients.
Identifier: DOID:0060334
Synonyms: DMTN; TNDM; TRANSITORY NEONATAL DIABETES MELLITUS
Parent terms: is a neonatal diabetes mellitus
Child terms with annotated genes: transient neonatal diabetes mellitus 3 (1); transient neonatal diabetes mellitus 1 (8); transient neonatal diabetes mellitus 2 (2)
Evidence codes: IEA electronic annotation

Associated genes (4):
- abcc8 (ATP binding cassette subfamily C member 8): implicated via orthology, IEA based on Abcc8 (Mmu)
- insb (preproinsulin b): implicated via orthology, IEA based on INS (Hsa)
- ins (preproinsulin): implicated via orthology, IEA based on INS (Hsa)
- abcc8b (ATP binding cassette subfamily C member 8b): implicated via orthology, IEA based on Abcc8 (Mmu)

Further genes annotated to more specific terms (9):
gb:ai877918, im:7160358, kcnj11, si:ch211-222k6.2, si:ch73-299h12.1, si:dkey-1b17.5, si:dkey-1b17.8, znf1015, znf1171
